Organism: Homo sapiens
Source: Harmonizome
curated annotations of genes with biological processes

glycolate metabolic process: HAO1, IGF1, PARK7
  The chemical reactions and pathways involving glycolate, the anion of hydroxyethanoic acid (glycolic acid). (Gene Ontology, GO_0009441)
regulation of N-terminal protein palmitoylation: HHATL
  Any process that modulates the rate frequency or extent of the covalent attachment of a palmitoyl group to the N-terminal amino acid residue of a protein. (Gene Ontology, GO_0060254)
suppression of host autophagy: BECN1
phenol-containing compound catabolic process: FANCA
  The chemical reactions and pathways resulting in the breakdown of a phenol, any compound containing one or more hydroxyl groups directly attached to an aromatic carbon ring. (Gene Ontology, GO_0019336)
nitrate import: SLC5A8
regulation of synaptic transmission, cholinergic: ACHE, CHRNA3, NALCN
  Any process that modulates the frequency, rate or extent of cholinergic synaptic transmission, the process of communication from a neuron to another neuron across a synapse using the neurotransmitter acetylcholine. (Gene Ontology, GO_0032222)
renal urate salt excretion: ABCG2
negative regulation of ribosome biogenesis: KAT2B, MALSU1, NUDT16, SHQ1
  Any process that decreases the rate, frequency or extent of ribosome biogenesis. Ribosome biogenesis is the cellular process that results in the biosynthesis of constituent macromolecules, assembly, and arrangement of constituent parts of ribosome subunits. (Gene Ontology, GO_0090071)
regulation of macrophage proliferation: CSF1R, IL33, IL34, MAPK1, MAPK3, PTK2
alkaloid catabolic process: CYP2D7, CYP3A4, CYP3A5
  The chemical reactions and pathways resulting in the breakdown of alkaloids, nitrogen containing natural products not otherwise classified as peptides, nonprotein amino acids, amines, cyanogenic glycosides, glucosinolates, cofactors, phytohormones or primary metabolites (such as purine or pyrimidine bases). (Gene Ontology, GO_0009822)
regulation of penile erection: VIP
  Any process that modulates the rate, frequency or extent of penile erection. Penile erection is the hardening, enlarging and rising of the penis which often occurs in the sexually aroused male and enables sexual intercourse. Achieved by increased inflow of blood into the vessels of erectile tissue, and decreased outflow. (Gene Ontology, GO_0060405)
CTP salvage: UCK1, UCK2
  Any process which produces cytidine 5'-triphosphate (CTP) from derivatives of it, without de novo synthesis. (Gene Ontology, GO_0044211)
hemoglobin metabolic process: AHSP, ALAS1, ALAS2, INHA, INHBA
  The chemical reactions and pathways involving hemoglobin, including its uptake and utilization. (Gene Ontology, GO_0020027)
cellular response to carbohydrate stimulus: MAPK13, ZFP36L1
  Any process that results in a change in state or activity of a cell (in terms of movement, secretion, enzyme production, gene expression, etc.) as a result of a carbohydrate stimulus. (Gene Ontology, GO_0071322)
negative regulation of macrophage apoptotic process: IRF7, NOD2, SELENOS
  Any process that stops, prevents, or reduces the frequency, rate or extent of macrophage apoptotic process. (Gene Ontology, GO_2000110)
protein transport into membrane raft: ATP1B1, CD24, RFTN1
  The directed movement of a protein into a membrane raft. Membrane rafts are small (10-200 nm), heterogeneous, highly dynamic, sterol- and sphingolipid-enriched membrane domains that compartmentalize cellular processes. (Gene Ontology, GO_0032596)
tetrahydrofolylpolyglutamate biosynthetic process: FPGS
  The chemical reactions and pathways resulting in the formation of tetrahydrofolylpolyglutamate, a folate derivative comprising tetrahydrofolate attached to a chain of glutamate residues. (Gene Ontology, GO_0046901)
regulation of skeletal muscle tissue regeneration: SPAAR, MYOZ1
  Any process that modulates the frequency, rate or extent of skeletal muscle. (Gene Ontology, GO_0043416)
interleukin-4-mediated signaling pathway: IL4, IL4R, JAK1, JAK3, STAT5A, STAT6
  A series of molecular signals initiated by the binding of interleukin-4 to a receptor on the surface of a cell, and ending with regulation of a downstream cellular process, e.g. transcription. (Gene Ontology, GO_0035771)
smooth muscle hyperplasia: HMOX1, NOS3
  A process, occurring in smooth muscle, in which there is an increase in cell number by cell division, often leading to an increase in the size of an organ. (Gene Ontology, GO_0014806)
positive regulation of autophagic cell death: DAPK1
regulation of muscle filament sliding: MYBPC3, MYLK2
  Any process that modulates the frequency, rate or extent of muscle filament sliding. (Gene Ontology, GO_0032971)
regulation of calcidiol 1-monooxygenase activity: CYP27B1, GFI1, IFNG, IL1B, NFKB1, TNF
  Any process that modulates the rate, frequency or extent of calcidiol 1-monooxygenase activity. Calcidiol 1-monooxygenase activity is catalysis of the reaction: calcidiol + NADPH + H+ + O2 = calcitriol + NADP+ + H2O. (Gene Ontology, GO_0060558)
brexanolone metabolic process: HSD17B10, HSD17B6
ureter smooth muscle cell differentiation: BMP4
  The process in which a relatively unspecialized cell acquires specialized features of a smooth muscle cell in the ureter. (Gene Ontology, GO_0072193)
cholesterol biosynthetic process via lathosterol: DHCR24, DHCR7, GLB1, SC5D
  The chemical reactions and pathways resulting in the formation of cholesterol, cholest-5-en-3 beta-ol, via the intermediate lathosterol. (Gene Ontology, GO_0033490)
regulation of nucleus size: HP1BP3
  Any process that modulates the size of the nucleus. (Gene Ontology, GO_0097298)
positive regulation of ribosome biogenesis: USP16
polyamine transport: SLC18B1, SLC22A1, SLC22A2, SLC22A3, SLC47A1, TAF7
  The directed movement of polyamines, organic compounds containing two or more amino groups, into, out of or within a cell, or between cells, by means of some agent such as a transporter or pore. (Gene Ontology, GO_0015846)
RNA localization to Cajal body: CCT2, CCT4, DKC1, TCP1, WRAP53

Collection: GO Biological Process Annotations 2023
